Organism: Mus musculus
Source: DoRothEA, low-confidence levels D and E
Confidence scale: A (highest, curated) to E (lowest, predicted from motifs or co-expression)

Confidence E, positive mode of regulation (220):
Tmem8b, Mast2, Tns2, Inpp5a, Cep68, Eif3f, Piwil4, Emd, Apbb1, Map3k3, Negr1, Caml, Parp6, Eif3l, Zkscan14, Ezh1, Arl3, Gtf2ird2, 4933405L10Rik, Mutyh, Gon4l, Pcbp4, Sobp, Arhgap10, Sarnp,
Spata6, Cramp1, Enkd1, Tceal1, Zfp9, Zfp438, Rab11fip3, Akt3, Ppp1r3f, Mob2, Ssbp2, Uimc1, Eif3h, Kat8, Tmem50b, Lgi4, Arhgef25, Tcea2, Mrps21, Numbl, Prkra, Rnf180, Usp13, Eif4enif1, Ampd3,
Snrpn, Mecp2, Zbtb4, Cacnb1, Zc3h10, Pkd2, Tspyl2, Anks3, Tnfsf12, Pcnp, Zscan18, Cbx7, Maml1, Radil, Pou6f1, Copg1, H2az2, Trpv4, Zfp647, Add1, Maf1, Zfp2, Ing1, Rpl29, Grik5,
Npr2, Cdkn1b, Mill1, Efemp2, Slc25a38, Nfatc4, Tulp3, Rpl4, Ccnb1ip1, Nt5c3b, Lrch1, Anapc16, Vps72, Fcgr2b, Zfp637, Acbd4, Tmem240, Taf3, Brd3os, Dtx3, Kank2, Csnk1e, Nacad, Prpf3, Zfp763,
Aamdc, Evc2, Lrch2, Scamp2, Phf2, Ctsf, Zfand1, Flt3l, Sgf29, Zfp358, Tmod2, Mill2, Habp4, Tsc22d1, Cdk9, Clpb, Nr2f2, Crtc3, Fxyd1, Dph7, Hid1, Scmh1, Zkscan17, Zfp251, H2aj,
St6galnac6, Zscan21, Spry2, Rbm47, Il11ra1, Dipk1b, Alkbh1, 2510002D24Rik, Fmc1, Il11ra2, Tubg2, Pde1a, Cfap36, Stmn4, Thoc1, Dnajc18, Tars3, Zrsr2-ps1, Lamb2, Rpl37, Bivm, Tomm7, Lama5, Lims2, Iscu,
Ttf1, Nek9, Epc1, Fbxo31, Sorbs3, Cln5, Naca, 4933427D14Rik, Rpl14, Rpl22, Rnf5, Zfp7, P4hb, Dcp1b, Rragb, Xpa, Eif3g, Arhgef17, Cers5, Zfp28, Dhcr7, Timm9, Thap7, Ctsb, Rps25,
Plcg1, Ngdn, Uvrag, Cryzl1, Ilkap, Cdadc1, Klhdc1, Cry2, Aip, Arl6ip4, Magi2, Map7d3, Czib, Vamp2, Nenf, Pfdn5, Hand2, Eid2b, Efhd1, Commd6, Parl, Fbxw4, Vdac1, Eno2, Fkbp8,
Zcwpw1, Fcgr3, Helq, Gprasp1, Phf1, Amz2, Cdipt, Ercc5, Rpl19, Rps27rt, Prrt1, Trpc1, Rgs11, Hrc, Terf2ip, Ppif, Thyn1, Wnt6, Rras, Crtap

Transcription factor: Zfp992 (zinc finger protein 992)
